Compound: LONAFARNIB
Species: Homo sapiens
Database: Probes & Drugs

Targets (6):
- ABCB1 (ATP binding cassette subfamily B member 1): cellular pActivity 5.57
- FNTA (farnesyltransferase, CAAX box, subunit alpha): inhibitor; biochemical pActivity 8.72; cellular pActivity 8.36; drug target
- FNTB (farnesyltransferase, CAAX box, subunit beta): inhibitor; biochemical pActivity 8.72; cellular pActivity 8.36; drug target
- HRAS (HRas proto-oncogene, GTPase): inhibitor; biochemical pActivity 8.72
- KRAS (KRas proto-oncogene, GTPase): inhibitor; biochemical pActivity 8.28; cellular pActivity 7.4
- NRAS (NRAS proto-oncogene, GTPase): inhibitor; biochemical pActivity 8.55
